Gene list: meis2
Organism: Homo sapiens
Source: Harmonizome dataset GeneRIF Biological Term Annotations
Set type: biological term
Association: gene-biological term associations from literature-supported statements describing functions of genes
Measurement: association by literature curation
Meis homeobox 2. This gene encodes a homeobox protein belonging to the TALE ('three amino acid loop extension') family of homeodomain-containing proteins. TALE homeobox proteins are highly conserved transcription regulators, and several members have been shown to be essential contributors to developmental programs. Multiple transcript variants encoding distinct isoforms have been described for this gene. [provided by RefSeq, Jul 2008] (NCBI Entrez Gene Database, 4212)

Genes (12):
- MIR9-3 (microRNA 9-3)
- PAX6 (paired box 6)
- FOXG1 (forkhead box G1)
- PBX1 (PBX homeobox 1)
- KLF4 (KLF transcription factor 4)
- NR2E1 (nuclear receptor subfamily 2 group E member 1)
- ITGB1 (integrin subunit beta 1)
- MEIS2 (Meis homeobox 2)
- FOXC1 (forkhead box C1)
- GSX2 (GS homeobox 2)
- MIR204 (microRNA 204)
- MIR9-2 (microRNA 9-2)
